# dendrite regeneration (GO:0031104)

Organism: Drosophila melanogaster
Source: FlyEnrichr library GO Biological Process GeneRIF Predicted zscore
Set type: genes predicted for the term from their co-expression with genes already linked to it

Genes (30):
Lrrk, Dark, Ada2a, kug, Khc-73, Prosap, Bruce, psq, Hcs, Pak, scrib, bchs, Src42A, Dab, Fak, Cap-H2, disp, Sos, alpha-Spec, Patronin, Hipk, aPKC, Apc, DIP2, spen,
unc-13, robo1, Dhc64C, tay, trio
